Organism: Homo sapiens
Source: miEAA, miRTarBase mature

microRNAs (54):
- hsa-miR-6823-5p
- hsa-miR-153-5p
- hsa-miR-3160-3p
- hsa-miR-3929
- hsa-miR-6514-3p
- hsa-miR-4330
- hsa-miR-3689d
- hsa-miR-129-5p
- hsa-miR-24-3p
- hsa-miR-5787
- hsa-miR-6134
- hsa-miR-10b-3p
- hsa-miR-6851-5p
- hsa-miR-4324
- hsa-miR-7847-3p
- hsa-miR-4524b-3p
- hsa-miR-4715-3p
- hsa-miR-6086
- hsa-miR-6516-5p
- hsa-miR-4486
- hsa-miR-4701-5p
- hsa-miR-23a-3p
- hsa-miR-3064-3p
- hsa-miR-6880-5p
- hsa-miR-4717-3p
- hsa-miR-6811-3p
- hsa-miR-411-5p
- hsa-miR-4524a-3p
- hsa-miR-130a-5p
- hsa-miR-375-3p
- hsa-miR-4435
- hsa-miR-4487
- hsa-miR-4478
- hsa-miR-4252
- hsa-miR-4505
- hsa-miR-4284
- hsa-miR-548s
- hsa-miR-3178
- hsa-miR-377-5p
- hsa-miR-6847-3p
- hsa-miR-6761-5p
- hsa-miR-6499-3p
- hsa-miR-455-3p
- hsa-miR-4781-3p
- hsa-miR-5693
- hsa-miR-588
- hsa-miR-3187-3p
- hsa-miR-7977
- hsa-miR-558
- hsa-miR-23b-3p
- hsa-miR-214-5p
- hsa-miR-6832-5p
- hsa-miR-23c
- hsa-miR-4776-3p

microRNA set: CEP57L1
